pachytene progression during oogenesis variant WBPhenotype:0001946
Caenorhabditis elegans, WormEnrichr library RNAi Phenotypes WormBase 2018

Set type: genes associated with a phenotype

Genes (81):
- vps-4 (vesicle-fusing ATPase)
- trcs-1 (Alpha/beta hydrolase fold-3 domain-containing protein)
- skr-2 (Skp1-related protein)
- paa-1 (putative serine/threonine-protein phosphatase PP2A regulatory subunit)
- gld-1 (Female germline-specific tumor suppressor gld-1)
- eif-3.C (Eukaryotic translation initiation factor 3 subunit C)
- his-33 (Histone H2A)
- tba-1 (Tubulin alpha chain)
- rps-9 (Small ribosomal subunit protein uS4)
- snr-4 (putative small nuclear ribonucleoprotein Sm D2)
- rps-26 (Small ribosomal subunit protein eS26)
- rps-10 (Plectin/eS10 N-terminal domain-containing protein)
- grl-10 (Ground-like domain-containing protein)
- mpk-1 (Mitogen-activated protein kinase mpk-1)
- rps-5 (Small ribosomal subunit protein uS7)
- Y48G8AL.7 (Origin recognition complex subunit 6)
- eif-3.I (Eukaryotic translation initiation factor 3 subunit I;Serine-threonine kinase receptor-associated protein)
- his-31 (Histone H4)
- Y32G9B.1 (DUF148 domain-containing protein;Ntox28 domain-containing protein;STI1 domain-containing protein)
- rpl-39 (Large ribosomal subunit protein eL39)
- hsp-1 (Heat shock protein hsp-1)
- ubq-2 (Ubiquitin)
- rpl-12 (Large ribosomal subunit protein uL11)
- rpsa-1 (Small ribosomal subunit protein uS2)
- snr-7 (putative small nuclear ribonucleoprotein G)
- inx-14 (Innexin-14)
- chs-1 (Chitin synthase chs-1)
- rps-20 (Small ribosomal subunit protein uS10)
- rps-8 (Small ribosomal subunit protein eS8)
- mek-2 (Dual specificity mitogen-activated protein kinase kinase mek-2)
- rpl-13 (Large ribosomal subunit protein eL13)
- skr-1 (Skp1-related protein)
- his-19 (Histone H2A)
- rps-23 (Small ribosomal subunit protein uS12)
- ctps-1 (CTP synthase)
- tba-2 (Tubulin alpha-2 chain)
- rps-15 (Small ribosomal subunit protein uS19)
- rpl-10a (Large ribosomal subunit protein uL1)
- erfa-1 (Eukaryotic peptide chain release factor subunit 1)
- his-65 (Histone H2A)
- vha-11 (V-type proton ATPase subunit C)
- inx-8 (Innexin-8)
- lsm-5 (U6 snRNA-associated Sm-like protein LSm5)
- inx-9 (Innexin)
- fasn-1 (Fatty acid synthase)
- rpl-31 (Large ribosomal subunit protein eL31)
- rpl-17 (Large ribosomal subunit protein uL22)
- tads-1 (Replication termination factor 2)
- rps-7 (Small ribosomal subunit protein eS7)
- csn-6 (COP9 signalosome complex subunit 6)
- trcs-2 (TRansport of membrane to Cell Surface)
- his-51 (Histone H2A)
- noca-1 (Non-centrosomal microtubule array protein 1)
- ZC434.4 (Ribosomal RNA-processing protein 7 homolog)
- rps-27A (Ubiquitin-like protein 1)
- eef-1A.1 (Elongation factor 1-alpha)
- tba-4 (Tubulin alpha chain)
- tbg-1 (Tubulin gamma chain)
- rps-6 (Small ribosomal subunit protein eS6)
- his-68 (Histone H2A)
- eef-1A.2 (Elongation factor 1-alpha)
- rps-3A (Small ribosomal subunit protein eS1)
- pcf-11 (CID domain-containing protein;Polyadenylation and cleavage factor homolog 11)
- his-21 (Histone H2A)
- his-18 (Histone H4)
- mog-5 (putative pre-mRNA-splicing factor ATP-dependent RNA helicase mog-5)
- mup-4 (Transmembrane matrix receptor MUP-4)
- lpin-1 (LNS2/PITP domain-containing protein)
- eif-2beta (Eukaryotic translation initiation factor 2 subunit 2)
- T09B9.1 (Alpha/beta hydrolase fold-3 domain-containing protein)
- snr-6 (putative small nuclear ribonucleoprotein E)
- his-61 (Histone H2A)
- his-57 (Histone H2A)
- his-47 (Histone H2A)
- ostb-1 (Dolichyl-diphosphooligosaccharide--protein glycosyltransferase 48 kDa subunit)
- rps-19 (Small ribosomal subunit protein eS19)
- snr-5 (putative small nuclear ribonucleoprotein F)
- rpl-26 (Large ribosomal subunit protein uL24)
- rpl-15 (Large ribosomal subunit protein eL15)
- his-7 (Histone H2A)
- rbx-1 (RING-box protein 1)
